Organism: Homo sapiens
Source: DrugCentral

Targets (8):
- SLC6A4 (solute carrier family 6 member 4): inhibitor; mechanism of action; pKi 6.526; transporter
- CYP2B6 (cytochrome P450 family 2 subfamily B member 6): inhibitor; pIC50 5.79; enzyme
- SLC6A3 (solute carrier family 6 member 3): inhibitor; mechanism of action; pKi 6.026; transporter
- ADRA2B (adrenoceptor alpha 2B): pKi 5.962; gpcr
- KCND3 (potassium voltage-gated channel subfamily D member 3): pIC50 4.7; ion channel
- SLC22A2 (solute carrier family 22 member 2): pIC50 4.538; transporter
- SLC6A2 (solute carrier family 6 member 2): inhibitor; mechanism of action; pKi 5.263; transporter
- ADRA2C (adrenoceptor alpha 2C): gpcr

Compound: sibutramine
